# cellular response to amino acid stimulus (GO:0071230)

Organism: Mus musculus
Source: miEAA, GO Annotations indirect mature

microRNAs (121):
mmu-miR-362-5p, mmu-let-7b-5p, mmu-miR-541-5p, mmu-miR-30e-5p, mmu-miR-669m-3p, mmu-miR-29b-3p, mmu-miR-148a-3p, mmu-miR-489-3p, mmu-miR-1964-5p, mmu-miR-361-5p, mmu-miR-367-3p, mmu-miR-92a-3p, mmu-miR-511-5p, mmu-miR-129-1-3p, mmu-miR-433-3p, mmu-miR-143-3p, mmu-miR-340-5p, mmu-miR-1b-5p, mmu-miR-410-3p, mmu-miR-297a-5p, mmu-miR-1896, mmu-miR-206-3p, mmu-miR-324-3p, mmu-miR-669f-3p, mmu-miR-590-3p,
mmu-miR-362-3p, mmu-miR-3057-5p, mmu-miR-429-3p, mmu-miR-30c-5p, mmu-miR-29a-3p, mmu-miR-301b-3p, mmu-miR-32-5p, mmu-miR-24-3p, mmu-let-7e-5p, mmu-miR-466c-3p, mmu-miR-7b-5p, mmu-miR-5101, mmu-miR-329-3p, mmu-miR-466o-3p, mmu-miR-1192, mmu-miR-25-3p, mmu-miR-296-3p, mmu-miR-219a-5p, mmu-miR-878-3p, mmu-miR-495-3p, mmu-miR-351-5p, mmu-miR-3085-3p, mmu-miR-136-5p, mmu-miR-335-3p, mmu-miR-125b-5p,
mmu-miR-1843b-5p, mmu-miR-155-3p, mmu-miR-3473c, mmu-miR-149-5p, mmu-miR-129-5p, mmu-miR-1a-3p, mmu-miR-666-3p, mmu-miR-185-5p, mmu-miR-343, mmu-miR-344e-3p, mmu-miR-29b-1-5p, mmu-miR-126a-3p, mmu-miR-466i-3p, mmu-miR-466p-3p, mmu-miR-188-5p, mmu-miR-19a-3p, mmu-miR-30a-5p, mmu-miR-298-5p, mmu-miR-5114, mmu-miR-190a-5p, mmu-miR-1897-5p, mmu-miR-466m-3p, mmu-miR-297b-3p, mmu-miR-466e-3p, mmu-miR-466d-3p,
mmu-miR-141-3p, mmu-miR-882, mmu-miR-152-3p, mmu-miR-759, mmu-miR-1b-3p, mmu-let-7i-5p, mmu-miR-466b-3p, mmu-miR-694, mmu-miR-1931, mmu-miR-370-3p, mmu-miR-425-5p, mmu-miR-3964, mmu-miR-3064-5p, mmu-miR-466a-3p, mmu-miR-467g, mmu-miR-200b-3p, mmu-miR-223-3p, mmu-miR-466n-3p, mmu-miR-17-5p, mmu-miR-124-3p, mmu-miR-758-3p, mmu-miR-92b-3p, mmu-miR-200a-3p, mmu-miR-200c-3p, mmu-miR-3473a,
mmu-miR-363-3p, mmu-miR-148b-3p, mmu-miR-3074-1-3p, mmu-miR-124-5p, mmu-miR-3088-3p, mmu-miR-143-5p, mmu-miR-466l-3p, mmu-miR-532-5p, mmu-miR-376c-3p, mmu-miR-344d-3p, mmu-miR-181a-5p, mmu-miR-129-2-3p, mmu-miR-99b-5p, mmu-miR-204-5p, mmu-miR-15a-5p, mmu-miR-155-5p, mmu-miR-122-5p, mmu-miR-195a-5p, mmu-miR-679-3p, mmu-miR-9-5p, mmu-miR-466f-3p
